ATP citrate synthase activity
Danio rerio, Gene Ontology annotations

Catalysis of the reaction: acetyl-CoA + ADP + H+ + oxaloacetate + phosphate = ATP + citrate + CoA.

Identifier: GO:0003878
Synonyms: ATP-citrate (pro-S)-lyase activity
Parent terms: is a acyltransferase activity, acyl groups converted into alkyl on transfer
Aspect: molecular function
Evidence codes: IBA biological aspect of ancestor; IEA electronic annotation

Genes annotated directly (2):
- aclya (ATP citrate lyase a): enables, IEA
- aclyb (ATP citrate lyase b): enables, IEA; IBA
